# phosphotransferase activity, for other substituted phosphate groups

Organism: Candida tropicalis MYA-3404
Source: Gene Ontology annotations
Aspect: molecular function
Evidence codes: IEA electronic annotation

Catalysis of the transfer of a substituted phosphate group, other than diphosphate or nucleotidyl residues, from one compound (donor) to a another (acceptor).

Genes annotated directly: enables, IEA (5):
CTRG_04055, CTRG_04284, CHO1, PEL1, CTRG_05003

Further genes annotated to more specific terms (4):
- ALG7 (UDP-N-acetylglucosamine--dolichyl-phosphate N-acetylglucosaminephosphotransferase)
- FAS2 (trifunctional fatty acid synthase subunit)
- LYS5 (holo-)
- PPT2 (holo-)

Identifier: GO:0016780
Parent terms: is a transferase activity, transferring phosphorus-containing groups
Child terms with annotated genes: holo-[acyl-carrier-protein] synthase activity (3); phospho-N-acetylmuramoyl-pentapeptide-transferase activity (1); CDP-alcohol phosphatidyltransferase activity (2)
